Disease: myoclonic-atonic epilepsy
Species: Mus musculus
Database: Rat Genome Database disease ontology annotations
Description: An generalized epilepsy characterized by onset of multiple seizure types in the first few years of life and associated with poor prognosis. Affected individuals have cognitive regression and intellectual disability and that has material basis in heterozygous mutation in the SLC6A1 gene on chromosome 3p25.
Identifier: DOID:0060475
Synonyms: childhood onset epileptic encephalopathy; early life seizures; early onset epileptic encephalopathy; EEOC; ELS; EPILEPSY WITH MYOCLONIC ATONIC SEIZURES
Parent terms: is a autosomal dominant disease; is a visual epilepsy; is a Myoclonic Epilepsies; is a Idiopathic Generalized Epilepsy
Evidence codes: IAGP association of genotype and phenotype; ISO sequence orthology

Genes annotated directly (15):
- Atp1a3 (ATPase, Na+/K+ transporting, alpha 3 polypeptide): ISO from ClinVar PMID:25741868
- Cacna1a (calcium channel, voltage-dependent, P/Q type, alpha 1A subunit): ISO from ClinVar PMID:25735478
- Chd2 (chromodomain helicase DNA binding protein 2): ISO from ClinVar PMID:15988005; ISO from ClinVar PMID:16199547
- Dnm1 (dynamin 1): IAGP PMID:27363778
- Fmr1 (fragile X messenger ribonucleoprotein 1): ISO PMID:23831253
- Gria3 (glutamate receptor, ionotropic, AMPA3 (alpha 3)): ISO from ClinVar PMID:25741868
- Iqsec2 (IQ motif and Sec7 domain 2): ISO from ClinVar PMID:25741868
- Limk1 (LIM domain kinase 1): ISO from ClinVar
- Rbfox1 (RNA binding protein, fox-1 homolog (C. elegans) 1): ISO from ClinVar PMID:25741868
- Scn1b (sodium channel, voltage-gated, type I, beta): ISO from ClinVar PMID:18464934
- Scn2a (sodium channel, voltage-gated, type II, alpha): ISO from ClinVar PMID:18414213
- Scn8a (sodium channel, voltage-gated, type VIII, alpha): ISO from ClinVar PMID:25741868
- Slc6a1 (solute carrier family 6 (neurotransmitter transporter, GABA), member 1): ISO from OMIM; ISO from ClinVar PMID:14744863; ISO from ClinVar PMID:16199547; 1 more
- Srgap2 (SLIT-ROBO Rho GTPase activating protein 2): ISO from ClinVar PMID:25741868
- Tbc1d24 (TBC1 domain family, member 24): ISO PMID:23526554
